microRNA set: GO0048708 astrocyte differentiation
Species: Mus musculus
Database: miEAA, miRWalk GO mature

microRNAs (11):
mmu-let-7b-5p, mmu-miR-106a-5p, mmu-miR-106b-5p, mmu-miR-146a-5p, mmu-miR-17-5p, mmu-miR-20a-5p, mmu-miR-219a-5p, mmu-miR-223-3p, mmu-miR-26a-5p, mmu-miR-34a-5p, mmu-miR-93-5p
